Organism: Homo sapiens
Source: Harmonizome dataset TargetScan Predicted Conserved microRNA Targets
Set type: microRNA
Association: target gene-microRNA associations predicted using conserved miRNA seed sequences
Measurement: association by computational motif search

Genes (264):
MLKL, PALM2AKAP2, SRA1, CAMK2B, PTBP1, NBR1, TGFB2, TLL1, CBFB, PRRC2B, IL22, PLEC, AMIGO2, C1orf94, ZFTRAF1, ZFYVE26, KCNMA1, HEBP1, ZNF451, SELENOT, AKAP12, DENND11, CLMP, SELP, FGD6,
SOWAHC, TMEM168, DCAF8, POLD3, GNAI3, CYTH3, PLEKHA8, ANKRD35, GRM6, SLC4A3, PRPH2, LIN28A, ETF1, CYP1B1, DDI2, RAD21, CAPN7, F9, EPB41L4A, HTR3D, FAIM2, SASH1, RGS9BP, SPRYD3, TENT5B,
RNASE6, SLC39A7, ZNF740, TMPO, RAD9A, SETD5, DNAL1, BACE1, IPO9, ATF2, PPP1R16B, FBXO22, DYNC1LI2, GRIK3, RAB2B, EPN2, ALDH1A2, SORBS3, RGS6, LSM12, SELENOI, BAZ2B, RANBP9, ARMCX6, ARHGAP31,
TYSND1, ZBTB43, NFIB, ARL6IP1, TMEM97, LIN52, PRPF40B, PARD3B, RAB11FIP4, CSNK1G3, B3GAT1, TM9SF3, PRDM6, ATP2B4, DKK3, AMMECR1, TBL1X, SLC23A2, NRSN1, ZSCAN12, TSC1, SH2B3, CLCN2, UGGT1, ST8SIA2,
ACTC1, PRPF40A, ARHGEF7, VAPA, RBBP4, NECAP2, MAP4, LHX2, BEND4, WDR35, UBE4A, TXLNG, RBM20, P2RX7, TMEM184B, GRAMD1A, KCNN3, APPBP2, DLEU7, ACTR1A, RSBN1, CBX5, PTBP2, FAM222B, CEP44,
KCNK10, GSS, AGO2, SPPL3, LARP1B, SMIM14, RABGAP1, SLC7A11, USP48, PCGF3, CHMP7, EIF4EBP3, ANKHD1-EIF4EBP3, MCF2L, DENND6A, SLC22A23, FOXO3, SP8, KDM7A, COPS2, ZNF546, LRFN1, JAKMIP3, KCNMB2, CNBP,
ELP5, FKBP2, SRSF6, FBXL20, KCNC4, PIK3CD, ARHGEF2, KLK10, ACVR1B, RHOJ, PHOSPHO1, IPMK, KLK7, STAMBP, SLC2A1, MDGA2, KCNK3, TMEM151A, TNFRSF19, SCRN1, FLOT2, ST3GAL3, NRAS, RAB4B, HTR2C,
MYO7A, IRAG1, DTX4, USF3, VASH1, CAMSAP2, IGFBP2, MTCL1, KMT5A, RRAGD, BTG1, NAA15, HELZ, ERN1, MMP19, CACNA1E, CIPC, GCSAML, ZDHHC5, PITPNM3, MAP3K11, IRF1, JADE2, TFRC, UNC13A,
KDM5A, MYO10, C16orf54, ADGRB1, CCNT2, NIPAL3, SH3TC2, ATXN7L1, DCX, GDAP2, KPRP, TAOK1, TENT4A, HDAC5, FOXP2, SYNJ2BP, PTPN1, GDNF, SLC11A2, PPP1R9B, SEC62, MIDEAS, INO80, LCNL1, PI4K2A,
ARRB1, IKZF4, NLGN2, NALF2, SYT12, SPRN, CUX1, ZER1, SLC35E2B, SARM1, GTPBP1, SAMD4A, IL17RD, TTC9, SOCS7, CTTNBP2NL, SP7, CREB1, SPNS2, ZBTB40, SH3BGRL2, SP1, SOCS4, TEAD1, TXLNA,
DVL3, VPS53, FMNL3, ARHGEF12, ENTPD7, RUNX1T1, CHTF8, CNOT6L, THSD4, SCN4B, AKT2, SHISA6, LIF, HIF1AN

Gene set: hsa-miR-3663-5p
Link: http://www.targetscan.org/cgi-bin/targetscan/vert_70/targetscan.cgi?mirg=hsa-miR-3663-5p
